# S-methylmethionine cycle

Organism: Arabidopsis thaliana
Source: Gene Ontology annotations
Aspect: biological process
Evidence codes: IBA biological aspect of ancestor; IMP mutant phenotype

A cyclic series of interconversions involving S-methyl-L-methionine, S-adenosyl-L-homocysteine, S-adenosyl-L-methionine, L-homocysteine, and L-methionine. Converts the methionine group of adenosylmethionine back to free methionine, and may serve regulate the cellular adenosylmethionine level.

Genes annotated directly (3):
- HMT2 (homocysteine methyltransferase 2): acts upstream of or within, IMP PMID:18208517 | involved in, IBA
- HMT-1 (Homocysteine S-methyltransferase family protein): involved in, IBA
- HMT3 (homocysteine S-methyltransferase 3): involved in, IBA

Identifier: GO:0033528
Parent terms: is a S-methylmethionine metabolic process
